Phenotype: Radioulnar synostosis
Species: Homo sapiens
Database: Human Phenotype Ontology gene annotations
Description: An abnormal osseous union (fusion) between the radius and the ulna.
Identifier: HP:0002974
Synonyms: Fused forearm bones
Parent terms: is a Abnormal morphology of the radius; is a Abnormal morphology of ulna; is a Synostosis involving bones of the upper limbs
Child terms with annotated genes: Proximal radio-ulnar synostosis (6)

Genes with this phenotype in their diseases (81):
- DONSON (DNA replication fork stabilization factor DONSON): microcephaly, short stature, and limb abnormalities (OMIM:617604, 1/29)
- FKBP6 (FKBP prolyl isomerase family member 6 (inactive)): Williams syndrome (ORPHA:904, occasional)
- SPRED2 (sprouty related EVH1 domain containing 2): Noonan syndrome (ORPHA:648, occasional)
- ESCO2 (establishment of sister chromatid cohesion N-acetyltransferase 2): Roberts syndrome (ORPHA:3103, frequent); Juberg-Hayward syndrome (ORPHA:2319, frequent)
- LIMK1 (LIM domain kinase 1): Williams syndrome (ORPHA:904, occasional)
- DHODH (dihydroorotate dehydrogenase (quinone)): postaxial acrofacial dysostosis (OMIM:263750)
- NSD2 (nuclear receptor binding SET domain protein 2): Wolf-Hirschhorn syndrome (OMIM:194190)
- SMC3 (structural maintenance of chromosomes 3): Cornelia de Lange syndrome (ORPHA:199, frequent)
- RRAS (RAS related): Noonan syndrome (ORPHA:648, occasional)
- KAT6B (lysine acetyltransferase 6B): Genitopatellar syndrome (ORPHA:85201, occasional); genitopatellar syndrome (OMIM:606170, very rare)
- RASA2 (RAS p21 protein activator 2): Noonan syndrome (ORPHA:648, occasional)
- PIEZO2 (piezo type mechanosensitive ion channel component 2): Marden-Walker syndrome (OMIM:248700); Marden-Walker syndrome (ORPHA:2461, very frequent)
- SOS2 (SOS Ras/Rho guanine nucleotide exchange factor 2): Noonan syndrome (ORPHA:648, occasional)
- MASP1 (MBL associated serine protease 1): 3MC syndrome 1 (OMIM:257920); 3MC syndrome (ORPHA:293843, very frequent)
- B3GAT3 (beta-1,3-glucuronyltransferase 3): Larsen-like syndrome, B3GAT3 type (OMIM:245600, 10/10)
- RAD21 (RAD21 cohesin complex component): Cornelia de Lange syndrome (ORPHA:199, frequent); Cornelia de Lange syndrome 4 (OMIM:614701, 1/2)
- HDAC8 (histone deacetylase 8): Cornelia de Lange syndrome (ORPHA:199, frequent)
- GTF2IRD1 (GTF2I repeat domain containing 1): Williams syndrome (ORPHA:904, occasional)
- CHSY1 (chondroitin sulfate synthase 1): temtamy preaxial brachydactyly syndrome (OMIM:605282, occasional)
- COLEC11 (collectin subfamily member 11): 3MC syndrome 2 (OMIM:265050, 4/10); 3MC syndrome (ORPHA:293843, very frequent)
- BICRA (BRD4 interacting chromatin remodeling complex associated protein): Coffin-Siris syndrome 12 (OMIM:619325, 1/11)
- BUD23 (BUD23 rRNA methyltransferase and ribosome maturation factor): Williams syndrome (ORPHA:904, occasional)
- MLXIPL (MLX interacting protein like): Williams-Beuren syndrome (OMIM:194050, occasional)
- SMC1A (structural maintenance of chromosomes 1A): Cornelia de Lange syndrome (ORPHA:199, frequent)
- FGFRL1 (fibroblast growth factor receptor like 1): Wolf-Hirschhorn syndrome (OMIM:194190)
- B4GALT7 (beta-1,4-galactosyltransferase 7): Ehlers-Danlos syndrome, spondylodysplastic type, 1 (OMIM:130070, 18/31)
- FGFR3 (fibroblast growth factor receptor 3): Saethre-Chotzen syndrome (ORPHA:794, occasional)
- TMEM270 (transmembrane protein 270): Williams syndrome (ORPHA:904, occasional)
- SETBP1 (SET binding protein 1): Schinzel-Giedion syndrome (ORPHA:798, very rare)
- KRAS (KRas proto-oncogene, GTPase): Noonan syndrome (ORPHA:648, occasional)
- VPS37D (VPS37D subunit of ESCRT-I): Williams syndrome (ORPHA:904, occasional)
- BRAF (B-Raf proto-oncogene, serine/threonine kinase): Noonan syndrome (ORPHA:648, occasional)
- LETM1 (leucine zipper and EF-hand containing transmembrane protein 1): Wolf-Hirschhorn syndrome (OMIM:194190)
- GTF2IRD2 (GTF2I repeat domain containing 2): Williams syndrome (ORPHA:904, occasional)
- BRD4 (bromodomain containing 4): Cornelia de Lange syndrome (ORPHA:199, frequent)
- SF3B4 (splicing factor 3b subunit 4): Nager acrofacial dysostosis (OMIM:154400, 14/18); Acrofacial dysostosis, Rodríguez type (ORPHA:1788, frequent)
- RIT1 (Ras like without CAAX 1): Noonan syndrome (ORPHA:648, occasional)
- RRAS2 (RAS related 2): Noonan syndrome (ORPHA:648, occasional)
- MAF (MAF bZIP transcription factor): Aymé-Gripp syndrome (ORPHA:1272, occasional); Ayme-Gripp syndrome (OMIM:601088)
- BAZ1B (bromodomain adjacent to zinc finger domain 1B): Williams syndrome (ORPHA:904, occasional)
- TBX22 (T-box transcription factor 22): Abruzzo-Erickson syndrome (OMIM:302905); Abruzzo-Erickson syndrome (ORPHA:921, frequent)
- CTBP1 (C-terminal binding protein 1): Wolf-Hirschhorn syndrome (OMIM:194190)
- ELN (elastin): Williams syndrome (ORPHA:904, occasional); Williams-Beuren syndrome (OMIM:194050, occasional)
- GTF2I (general transcription factor IIi): Williams syndrome (ORPHA:904, occasional)
- PTPN11 (protein tyrosine phosphatase non-receptor type 11): Noonan syndrome (ORPHA:648, occasional)
- MAU2 (MAU2 sister chromatid cohesion factor): Cornelia de Lange syndrome (ORPHA:199, frequent)
- RAF1 (Raf-1 proto-oncogene, serine/threonine kinase): Noonan syndrome (ORPHA:648, occasional)
- NRAS (NRAS proto-oncogene, GTPase): Noonan syndrome (ORPHA:648, occasional)
- SALL4 (spalt like transcription factor 4): IVIC syndrome (OMIM:147750); IVIC syndrome (ORPHA:2307, frequent)
- CLIP2 (CAP-Gly domain containing linker protein 2): Williams syndrome (ORPHA:904, occasional)
- MRAS (muscle RAS oncogene homolog): Noonan syndrome (ORPHA:648, occasional)
- WHCR (Wolf-Hirschhorn syndrome): Wolf-Hirschhorn syndrome (OMIM:194190)
- NIPBL (NIPBL cohesin loading factor): Cornelia de Lange syndrome (ORPHA:199, frequent)
- FGFR2 (fibroblast growth factor receptor 2): Saethre-Chotzen syndrome (ORPHA:794, occasional); Saethre-Chotzen syndrome (OMIM:101400)
- TBX5 (T-box transcription factor 5): Holt-Oram syndrome (ORPHA:392, occasional); Holt-Oram syndrome (OMIM:142900, 1/1)
- COLEC10 (collectin subfamily member 10): 3MC syndrome 3 (OMIM:248340, 2/7); 3MC syndrome (ORPHA:293843, very frequent)
- APC (APC regulator of Wnt signaling pathway): Cenani-Lenz syndrome (ORPHA:3258, frequent)
- BCOR (BCL6 corepressor): microphthalmia, syndromic 2 (OMIM:300166); Oculofaciocardiodental syndrome (ORPHA:2712, frequent)
- TBL2 (transducin beta like 2): Williams syndrome (ORPHA:904, occasional)
- XYLT1 (xylosyltransferase 1): Desbuquois syndrome (ORPHA:1425, frequent)
- STX1A (syntaxin 1A): Williams syndrome (ORPHA:904, occasional)
- HOXA11 (homeobox A11): Radio-ulnar synostosis-amegakaryocytic thrombocytopenia syndrome (ORPHA:71289, very frequent)
- CHST3 (carbohydrate sulfotransferase 3): Larsen-like syndrome, B3GAT3 type (OMIM:245600, 10/10)
- LZTR1 (leucine zipper like post translational regulator 1): Noonan syndrome (ORPHA:648, occasional)
- TWIST1 (twist family bHLH transcription factor 1): Saethre-Chotzen syndrome (ORPHA:794, occasional); Saethre-Chotzen syndrome (OMIM:101400)
- SOS1 (SOS Ras/Rac guanine nucleotide exchange factor 1): Noonan syndrome (ORPHA:648, occasional)
- LRP4 (LDL receptor related protein 4): Cenani-Lenz syndrome (ORPHA:3258, frequent); Cenani-Lenz syndactyly syndrome (OMIM:212780, 7/10)
- SMAD6 (SMAD family member 6): radioulnar synostosis, nonsyndromic, susceptibility to (OMIM:179300, 22/22)
- RPL26 (ribosomal protein L26): Diamond-Blackfan anemia 11 (OMIM:614900, 1/1)
- B3GALT6 (beta-1,3-galactosyltransferase 6): B3GALT6-related spondylodysplastic Ehlers-Danlos syndrome (ORPHA:536467, occasional)
- CPLX1 (complexin 1): Wolf-Hirschhorn syndrome (OMIM:194190)
- RFC2 (replication factor C subunit 2): Williams syndrome (ORPHA:904, occasional)
- DNAJC30 (DnaJ heat shock protein family (Hsp40) member C30): Williams syndrome (ORPHA:904, occasional)
- MECOM (MDS1 and EVI1 complex locus): Radio-ulnar synostosis-amegakaryocytic thrombocytopenia syndrome (ORPHA:71289, very frequent); radioulnar synostosis with amegakaryocytic thrombocytopenia 2 (OMIM:616738, 3/3)
- NCF1 (neutrophil cytosolic factor 1): Williams syndrome (ORPHA:904, occasional)
- CANT1 (calcium activated nucleotidase 1): Desbuquois syndrome (ORPHA:1425, frequent)
- CBL (Cbl proto-oncogene): Noonan syndrome (ORPHA:648, occasional)
- POR (cytochrome p450 oxidoreductase): Antley-Bixler syndrome with genital anomalies and disordered steroidogenesis (OMIM:201750); Congenital adrenal hyperplasia due to cytochrome P450 oxidoreductase deficiency (ORPHA:95699, occasional)
- EIF4H (eukaryotic translation initiation factor 4H): Williams syndrome (ORPHA:904, occasional)
- METTL27 (methyltransferase like 27): Williams syndrome (ORPHA:904, occasional)
- CSGALNACT1 (chondroitin sulfate N-acetylgalactosaminyltransferase 1): Desbuquois syndrome (ORPHA:1425, frequent)
